# Meconium Ileus

Organism: Rattus norvegicus
Source: Rat Genome Database disease ontology annotations
Evidence codes: ISO sequence orthology

This disease is intestinal obstruction due to inspissated meconium in the distal ileum and cecum, which develops in utero and presents shortly after birth as a failure to pass meconium.

Genes annotated directly (4):
- Hfe (homeostatic iron regulator): ISO PMID:30291871
- Slc6a14 (solute carrier family 6 member 14): ISO PMID:22466613
- Foxred1 (FAD-dependent oxidoreductase domain containing 1): ISO from ClinVar PMID:22200994
- Gucy2c (guanylate cyclase 2C): ISO from OMIM; ISO from ClinVar PMID:22521417

Identifier: DOID:9006465
Synonyms: INTESTINAL OBSTRUCTION IN THE NEWBORN DUE TO GUANYLATE CYCLASE 2C DEFICIENCY
Parent terms: is a ileus; is a Infant, Newborn, Diseases
